# Natural Killer Cell Bone Marrow Human

Organism: Homo sapiens
Source: Enrichr library CellMarker 2024
Set type: marker genes of a cell type
Resource: http://bio-bigdata.hrbmu.edu.cn/CellMarker/

Genes (34):
- CCL3 (C-C motif chemokine ligand 3)
- CD34 (CD34 molecule)
- CD38 (CD38 molecule)
- CD7 (CD7 molecule)
- CLIC3 (CLIC family member 3)
- CX3CR1 (C-X3-C motif chemokine receptor 1)
- CXCR4 (C-X-C motif chemokine receptor 4)
- FCGR3A (Fc gamma receptor IIIa)
- FGFBP2 (fibroblast growth factor binding protein 2)
- GNLY (granulysin)
- GZMA (granzyme A)
- GZMB (granzyme B)
- IL18RAP (interleukin 18 receptor accessory protein)
- IL2RB (interleukin 2 receptor subunit beta)
- IL7R (interleukin 7 receptor)
- KLRB1 (killer cell lectin like receptor B1)
- KLRC1 (killer cell lectin like receptor C1)
- KLRC2 (killer cell lectin like receptor C2)
- KLRD1 (killer cell lectin like receptor D1)
- KLRF1 (killer cell lectin like receptor F1)
- KLRK1 (killer cell lectin like receptor K1)
- L1TD1 (LINE1 type transposase domain containing 1)
- MME (membrane metalloendopeptidase)
- NCAM1 (neural cell adhesion molecule 1)
- NCR1 (natural cytotoxicity triggering receptor 1)
- NKG7 (natural killer cell granule protein 7)
- NMUR1 (neuromedin U receptor 1)
- PRF1 (perforin 1)
- PTGDR (prostaglandin D2 receptor)
- SPON2 (spondin 2)
- TBX21 (T-box transcription factor 21)
- TP53TG5 (TP53 target 5)
- TRAPPC8 (trafficking protein particle complex subunit 8)
- XCL1 (X-C motif chemokine ligand 1)
